Phenotype: fragmented DNA during vegetative growth
Species: Schizosaccharomyces pombe
Database: PomBase single-locus phenotype annotations
Description: A cell phenotype observed in the vegetative growth phase of the life cycle in which DNA is broken into small fragments.
Identifier: FYPO:0004928
Synonyms: DNA fragmentation during vegetative growth
Parent terms: is a fragmented DNA; is a abnormal cellular physical quality phenotype during vegetative growth

Genes whose perturbation gives this phenotype (1):
- hst4 (histone deacetylase, Sirtuin family, NAD-dependent Hst4): hst4delta (deletion, Other) PMID:18344406
